# G protein-coupled acetylcholine receptor signaling pathway

Organism: Mus musculus
Source: Gene Ontology annotations
Aspect: biological process
Evidence codes: IEA electronic annotation; IMP mutant phenotype; ISO sequence orthology; ISS sequence or structural similarity

A G protein-coupled receptor signaling pathway initiated by a ligand binding to an acetylcholine receptor on the surface of a target cell, and ends with regulation of a downstream cellular process, e.g. transcription.

Genes annotated directly (8):
- Cdk5r1 (cyclin dependent kinase 5, regulatory subunit 1): involved in, ISS; ISO
- Chrm1 (cholinergic receptor, muscarinic 1, CNS): involved in, ISO; IEA
- Chrm2 (cholinergic receptor, muscarinic 2, cardiac): acts upstream of or within, IMP PMID:9990086 | involved in, ISS; ISO; IEA
- Chrm3 (cholinergic receptor, muscarinic 3, cardiac): involved in, ISS; ISO
- Gnai2 (G protein subunit alpha i2): acts upstream of or within, IMP PMID:11299198
- Plcb1 (phospholipase C, beta 1): involved in, IMP PMID:9305844
- Rgs10 (regulator of G-protein signalling 10): involved in, ISS; IEA; ISO
- Rgs8 (regulator of G-protein signaling 8): involved in, ISS; ISO

Further genes annotated to more specific terms (14):
Anxa7, Chrm4, Chrm5, Gna11, Gna14, Gnaq, Hrh3, Hrh4, Itpr1, Oprm1, Orai1, Prkcb, Stim1, Trpc1

Identifier: GO:0007213
Synonyms: acetylcholine receptor signalling, muscarinic pathway; G-protein coupled acetylcholine receptor signaling pathway; muscarinic acetylcholine receptor signaling pathway
Parent terms: is a G protein-coupled receptor signaling pathway; is a acetylcholine receptor signaling pathway
Child terms with annotated genes: adenylate cyclase-inhibiting G protein-coupled acetylcholine receptor signaling pathway (8); phospholipase C-activating G protein-coupled acetylcholine receptor signaling pathway (11)
